Organism: Homo sapiens
Source: DIANA-TarBase v9

Targets supported by HITS-CLIP (189):
ABCA3, ABHD2, ABI2, ABL1, ACO2, ACSL4, ACTR8, ADGRB3, AGO3, ALPL, AMPH, ANK2, ANKRD34A, ANKRD52, ANLN, AP3M1, API5, ARAP3, ARHGAP12, ARL4C, ATG9A, ATP1A1, ATP2A2, ATP6V1A, ATP9A,
ATXN1, B4GALT4, BIRC6, BNIP3, C1orf21, C8orf34, CAMTA1, CCDC6, CDC42BPA, CDH11, CEP89, CERS6, CHRM3, CIRBP, CIT, CLCN7, CLIP1, CLIP2, CLTC, CLUH, CNST, CPD, CREG2, CRKL, CTNNB1,
DCAF10, DCBLD2, DMWD, DNM1L, DYM, DYNC1H1, DYNC1LI2, E2F6, ELFN2, ENSG00000262660, ENSG00000264058, ENSG00000289503, ERBB4, EYA3, FAF2, FAM13C, FARP2, FBXO21, FEZ1, FUT8, GABRB3, GASK1B, GDPD1, GLG1, GLYR1,
GPRASP2, GRIA3, H2AZ2, HDLBP, HNRNPH2, HR, HS3ST5, HUWE1, INAFM2, KCNF1, KDM3A, KLHL11, LMAN2L, LRP2BP, LRRC4C, LRRC58, LRRTM2, MAGED1, MAPK6, MAST3, MED12L, MED13L, MIA3, MID2, MMP16,
MORF4L1, MPRIP, MRAS, MRPL12, MTMR7, NAT10, NAV3, NBEA, NCOA2, NISCH, NUCKS1, PABPC1, PAK3, PCDH19, PDCD6IP, PDS5A, PEAK1, PELI3, PER3, PHACTR4, PHPT1, PLCB1, PLCG1, PPA1, PPP1R3E,
PPP2R2A, PRKDC, PRP4K, PRPSAP2, PSD3, PTPRD, RAB11FIP4, RAB22A, RAD51C, RASGRF2, RFC1, RGMB, RIOK3, RNF145, SCAI, SCG2, SDCCAG8, SEL1L, SEMA4D, SEMA6D, SESTD1, SIAH2, SIK2, SIPA1L1, SLAIN2,
SLC25A4, SLC38A2, SMARCE1, SNX14, SPATA2, SPTBN1, SRRM2, ST8SIA5, STARD13, STX12, STXBP5, SUPT16H, SYNJ2BP, SYT16, TAB3, TGDS, THRAP3, TMEM132B, TNIK, TOLLIP, TRAK1, TTYH3, UBE2Q1, UBE3B, UBL7,
ULK1, UPF1, USP20, USP9Y, VAMP3, VAPA, WDR5, WWOX, ZBTB33, ZNF148, ZNF576, ZNF608, ZNF827, ZSCAN29

microRNA: hsa-miR-381-5p
